Organism: Homo sapiens
Source: singleCellBase
Tissue: Muscle

Markers, PMID 31708437 (2):
- CH25H (cholesterol 25-hydroxylase)
- CX3CR1 (C-X3-C motif chemokine receptor 1)

Cell type: Microglia cells, Muscle
Papers: Clonally Expanded T Cells Reveal Immunogenicity of Rhabdoid Tumors
